Organism: Homo sapiens
Source: miEAA, miRPathDB GO Biological process mature

microRNAs (65):
hsa-miR-744-5p, hsa-miR-27a-3p, hsa-miR-31-5p, hsa-miR-206, hsa-miR-221-3p, hsa-miR-708-5p, hsa-miR-203a-3p, hsa-miR-138-5p, hsa-miR-21-5p, hsa-miR-205-5p, hsa-miR-224-5p, hsa-miR-301b-3p, hsa-miR-1181, hsa-miR-145-5p, hsa-miR-6806-5p, hsa-miR-143-3p, hsa-miR-130a-3p, hsa-miR-223-3p, hsa-miR-181a-5p, hsa-miR-200a-3p, hsa-miR-133b, hsa-miR-9-3p, hsa-miR-2277-5p, hsa-miR-199a-5p, hsa-miR-518c-3p,
hsa-miR-34c-5p, hsa-miR-331-3p, hsa-miR-29c-3p, hsa-miR-130b-3p, hsa-miR-33b-5p, hsa-miR-451a, hsa-miR-200b-3p, hsa-miR-1-3p, hsa-miR-583, hsa-miR-429, hsa-miR-6872-5p, hsa-miR-218-5p, hsa-miR-92b-3p, hsa-miR-452-5p, hsa-miR-9-5p, hsa-miR-34a-5p, hsa-let-7c-3p, hsa-miR-494-3p, hsa-miR-200c-3p, hsa-miR-146a-5p, hsa-miR-125b-5p, hsa-miR-125b-1-3p, hsa-miR-4467, hsa-miR-1471, hsa-miR-22-3p,
hsa-miR-144-3p, hsa-miR-34b-5p, hsa-miR-101-3p, hsa-miR-125a-5p, hsa-miR-196b-5p, hsa-miR-155-5p, hsa-miR-140-5p, hsa-miR-126-3p, hsa-miR-185-5p, hsa-miR-663a, hsa-miR-29b-3p, hsa-miR-326, hsa-miR-128-1-5p, hsa-miR-29a-3p, hsa-miR-135a-5p

microRNA set: head development
